# DRP2

Organism: Homo sapiens
Source: miEAA, NPInter mature

microRNAs (3):
- hsa-miR-1287-5p
- hsa-miR-369-3p
- hsa-miR-711
